# HCC70

Organism: Homo sapiens
Source: Harmonizome dataset Achilles Cell Line Gene Essentiality Profiles
Set type: cell line
Association: gene-cell line associations by sensitivity of cell line to gene knockdown
Measurement: relative cell proliferation

disease: primary ductal carcinoma (Cell Line Ontology, CLO_0003658)

Increased fitness (219):
INA, TRPC7, ALDH1A3, FOXL1, CHRNA1, CLEC7A, PRR15L, CLDN18, MED16, SLC10A1, CLDN3, PIK3R6, LOC286297, RYR2, CCDC12, ARHGEF1, OR2G3, ATP6V0E1, TNK2, GPBAR1, NEUROG2, NT5M, CSK, RYR1, NRIP3,
CAMKV, PRPSAP1, INKA2, USP20, INSM1, HBD, NME1, TNS3, SYNRG, HOXC10, CALML5, UBE2I, PRDX6, NELL2, EGLN2, NUDT13, CDK10, RND3, SLC6A10P, ZNF775, GUCA1A, TPM2, EPS15, ZNF581, TRIM62,
EIF2AK1, ARHGAP20, TAS2R5, AKIP1, GSK3A, NSD3, GNAI2, ESRRA, RABGGTA, NME6, LIMS1, S100A7A, MINK1, CDH5, RASA2, ZNF692, LDLRAP1, ACOX3, RSAD1, PIK3R2, MVD, SACS, ALG8, NRAS, NUP155,
MAPT, DOP1A, CXCL10, CD81, PAPSS2, FGF13, HNF4G, NRDC, DRP2, USO1, COX7A1, CDKN1C, AMDHD2, GLS2, PAX8, FBXL20, LRP4, MKRN1, MTMR14, GNAT1, MPO, MICA, NUDT6, IL17A, RPS6,
MMP14, KCTD7, TCEA1, ZNF521, RNF39, STK35, ZNF281, CUL5, AADAT, GUCY2C, KCNE1, SLC34A1, UBE3A, ITGB3BP, ADRM1, ST13, HOXB4, RNF7, FGF8, POMC, ACSL4, PLXNB2, FAT4, FCGR1A, MSMO1,
SNAPC4, FOXE3, SOX30, ZNF621, CKLF-CMTM1, SLC35E4, PURA, SBK1, IRX3, SMARCA1, MGP, TSC1, CENPN, CYP2A13, GSK3B, CHD6, IDH1, RAB35, FGF12, IKZF2, SH3TC1, TSC22D3, NRP2, NINJ2, OR10A2,
MBD3, RHPN1, H2BC11, DLG4, PTAFR, AIPL1, S1PR3, PTPRCAP, TSHZ2, DCLRE1B, MITF, CTSH, OTUB2, HSD11B2, AGAP2, TCF4, PTPN12, KDM3A, PPP1R1A, ACRBP, C8G, ACO1, CEPT1, ARID1B, MARF1,
ARSF, ZNF595, EDA, PRPF38A, OGFOD1, CYB561, EID2, ERG, USP54, CDKL1, GGPS1, ELAVL1, RNF144B, HIBADH, PLK4, MID1, CYP2B6, H3C10, BCAT1, ADH1B, LTK, CYP11A1, PRDM11, PCK1, IL36A,
P2RX7, TUBG1, NUAK1, XPOT, CITED4, EPS8, USP9X, GRIN2B, FOXA1, PRKG1, UGT1A3, TRPM2, TRIM54, BAZ2B, FUT6, H4C16, UGT1A4, GPR135, RNF183

Decreased fitness (320):
NDUFB8, PIK3CB, UGCG, NCAPD2, KCMF1, REXO2, NDUFA1, CLASP1, SNRPF, NFX1, MYCBP2, CHEK1, SLC25A3, PSMD13, CCT2, EIF2B2, NDUFV1, ZNF479, NDUFA11, COX7C, AIFM1, UBE2L3, HSD17B10, KISS1, ZNF676,
SNRPB, COX6B1, MRPL12, NOTCH3, NDUFA2, MIS18BP1, DDX46, RRM1, NPM1, PHB1, SMC1A, GPS1, EIF2B4, HGS, SUZ12, ARIH1, PFAS, UBA1, ACTB, TMED2, NUP98, LDHB, CAND1, NDUFS7, RBM39,
MON1B, NDUFA10, PPP1R15B, ZNF253, SUGT1, PDE6C, ASH2L, SOD1, UQCRC1, TPK1, FBXW11, PRKACG, ZNF334, ZNF43, BCAR3, TCOF1, PSMA1, SPTBN4, ADSS2, NPTX2, MSRA, FUS, PSMC6, NDUFAB1, CPA1,
CNTF, SF3B1, PRG2, NAT10, RALBP1, DDX17, NUP153, PLSCR2, PDILT, NDUFV2, PNPT1, THAP12, NDUFA9, CABP1, FOXM1, CYP3A4, PRMT1, PPP2CA, NR1H4, ELAC2, LARGE2, MRPS16, WNT5A, ZNF92, ATP2A2,
FAF2, CNKSR2, PPP1CB, H1-7, MRPS28, HSPD1, FAM120A, ZFP91-CNTF, C1RL, XPNPEP3, ZRANB1, RPS12, SP3, HUWE1, SNTB1, CASP8AP2, RREB1, TRA2A, ZNF45, TP53BP1, IDE, NFIB, HIF1A, ZNF138, SLC17A2,
COX11, CD207, RAB10, ZNF711, SMG6, MMP26, USP37, MRPL38, CDC7, TOMM40, PEX5, CSNK1A1, MAD2L1, NAMPT, RPS27A, SNRPB2, P2RY8, PRPF31, CDC25B, TAS2R4, EIF4A3, AKT2, IARS2, PHB2, BHLHE22,
TGIF1, PDCL3, MAT1A, LPGAT1, ACVR1, PSMB1, POM121, COPS2, DDB1, RARS1, HCCS, PSMB3, RACGAP1, PSMD3, FBXO21, FARS2, RHEB, CSE1L, NDUFS1, ZNF141, HSPA8, AKT1, SNRPD1, CAP1, DHX16,
GRSF1, PPP1R12A, SF3A2, ATP5PO, SELE, HEY2, MERTK, OAZ1, FUBP1, ATP5F1D, RNF34, RPL34, DHTKD1, CAMK1, RPL6, FOXK1, TRIM25, SLC12A5, ZIC5, CTRL, CTR9, EZR, RDH8, CSF3R, BIRC6,
CDK2, COPZ1, TFG, TFDP2, ARRB1, KLF6, MYL12A, GCLC, NEK2, NACA2, ACACA, MED1, UPF1, UQCRC2, MYL12B, EPHA6, NDUFB7, RPS17, TMED10, DHX30, WTAP, TOPBP1, PLEKHG1, H3-5, BAG6,
PRPF8, ZNF729, RPAP1, SERPINA4, RTF1, TAS2R9, MFSD11, PRDM1, NAA15, RPS14, NACA4P, GPSM1, PSMD12, MADD, TEX30, CALN1, CUL3, ATP5PD, BRD4, DLG5, RNF152, GAL3ST4, CYC1, UFC1, RPS15,
ADSL, RIN2, HNRNPA3P1, HPCAL1, NFAT5, CANX, PRKCZ, SMC2, ARL1, SLC45A2, PIN1, DEFB1, EIF2B3, TOP1, HAAO, PHLPP1, ETNK1, ATP6V0A1, NMBR, MTM1, ACVR2B, MCM6, PSMC5, EPB41, UBE2D1,
EHMT1, NACA, UCHL3, CAPZB, ZNF788P, BCCIP, TAF1B, NAT8B, POLG2, RBM22, GH2, TAAR2, SEC13, GRK2, RANBP2, RPS6KB1, PGRMC2, AP3S1, SLC4A1, HS6ST2, PSMA4, IGBP1, ALDOA, TBC1D9B, PM20D1,
CACNA1F, TSSK3, RAD17, PSMA3, PEX1, SFPQ, KIT, DNM1P46, LRPPRC, TRIM41, ITGB4, ENPP2, PTPRF, RPS6KL1, PTPN1, TRIM33, ODC1, ZNF322, NID1, CALCR
